Organism: Homo sapiens
Source: GenCC gene-disease validity submissions

Genes (1):
- ABCC1 (ATP binding cassette subfamily C member 1 (ABCC1 blood group)): limited (unknown, Labcorp Genetics (formerly Invitae)) PMID:30029678 PMID:31273342; moderate (autosomal dominant, PanelApp Australia) PMID:31273342

Disease: hearing loss, autosomal dominant 77
Identifier: MONDO:0030058
